Curated Gene Ontology annotations of one organism
Evidence codes: ISS sequence or structural similarity

plasma membrane (cellular component, GO:0005886)
- drrA2 (Daunorubicin resistance ATP-binding protein DrrA2): located in, ISS
- drrB2 (Daunorubicin resistance ABC transporter permease protein DrrB2): located in, ISS
- drrA3 (Daunorubicin resistance ATP-binding protein DrrA3): located in, ISS
- drrB1 (Daunorubicin resistance ABC transporter permease protein DrrB1): located in, ISS
- drrA1 (Daunorubicin resistance ATP-binding protein DrrA1): located in, ISS
- drrB3 (Daunorubicin resistance ABC transporter permease protein DrrB3): located in, ISS

Organism: Streptomyces coeruleorubidus
